Organism: Homo sapiens
Source: Harmonizome dataset MiRTarBase microRNA Targets
Set type: microRNA
Association: target gene-microRNA associations from low-throughput or high-throughput microRNA targeting studies
Measurement: association by data aggregation

Genes (8):
CES2 KIAA1671 NECAP1 PRR14L RBBP6 TELO2 UBA1 UGGT1

Gene list: hsa-miR-1254
microRNA 1254-1. microRNAs (miRNAs) are short (20-24 nt) non-coding RNAs that are involved in post-transcriptional regulation of gene expression in multicellular organisms by affecting both the stability and translation of mRNAs. miRNAs are transcribed by RNA polymerase II as part of capped and polyadenylated primary transcripts (pri-miRNAs) that can be either protein-coding or non-coding. The primary transcript is cleaved by the Drosha ribonuclease III enzyme to produce an approximately 70-nt stem-loop precursor miRNA (pre-miRNA), which is further cleaved by the cytoplasmic Dicer ribonuclease to generate the mature miRNA and antisense miRNA star (miRNA*) products. The mature miRNA is incorporated into a RNA-induced silencing complex (RISC), which recognizes target mRNAs through imperfect base pairing with the miRNA and most commonly results in translational inhibition or destabilization of the target mRNA. The RefSeq represents the predicted microRNA stem-loop. [provided by RefSeq, Sep 2009] (NCBI Entrez Gene Database, 100302273)
Link: http://mirtarbase.mbc.nctu.edu.tw/php/detail.php?mirtid=MIRT035852
